# p212121

Organism: Homo sapiens
Source: Harmonizome dataset GeneRIF Biological Term Annotations
Set type: biological term
Association: gene-biological term associations from literature-supported statements describing functions of genes
Measurement: association by literature curation

Genes (9):
- FBXO44 (F-box protein 44)
- DPP10 (dipeptidyl peptidase like 10)
- GIMAP2 (GTPase, IMAP family member 2)
- AKR1C3 (aldo-keto reductase family 1 member C3)
- DPP4 (dipeptidyl peptidase 4)
- SKP1 (S-phase kinase associated protein 1)
- CARD11 (caspase recruitment domain family member 11)
- CLIC2 (CLIC family member 2)
- PDP2 (pyruvate dehydrogenase phosphatase catalytic subunit 2)
